Dapppp
Caenorhabditis elegans, WormBase anatomy annotations

Embryonic cell of pedigree Dapppp.

Identifier: WBbt:0006297
Parent terms: is a body wall muscle cell from D lineage; is a embryonic cell; is a DML muscle

Genes expressed here (3):
- fkh-2 (Forkhead box protein fkh-2): WBPaper00004461
- hlh-1 (Myoblast determination protein 1 homolog): WBPaper00002044
- pha-1 (F-box domain-containing protein;FTH domain-containing protein): WBPaper00002047
